# Selenoamino acid metabolism

Organism: Rattus norvegicus
Source: Reactome, Enrichment Map gene sets
Note: members projected from human orthologs

Genes (4):
Mat1a Scly Sephs2 Txnrd1

Identifier: 10186191
